Organism: Danio rerio
Source: Gene Ontology annotations
Aspect: molecular function
Further genes annotated only to more specific terms: 737
Evidence codes: IBA biological aspect of ancestor; IEA electronic annotation; ISS sequence or structural similarity

Genes annotated directly (5):
- calml4b (calmodulin like 4b): enables, IBA
- efcab11 (EF-hand calcium binding domain 11): enables, IBA
- mat2b (methionine adenosyltransferase 2 non-catalytic beta subunit methionine): enables, ISS; IBA
- rab3gap2 (RAB3 GTPase activating protein subunit 2 (non-catalytic)): contributes to, IBA
- si:ch211-225b11.4 (si:ch211-225b11.4): enables, IBA

Genes annotated directly: enables, IEA (5):
sln, sbf2, mtmr9, rgn, psmd1

GO term: enzyme regulator activity
A molecular function regulator that modulates a catalytic activity.
Identifier: GO:0030234
Synonyms: catalytic regulator activity; enzyme modulator
Parent terms: is a molecular function regulator activity
Child terms with annotated genes: enzyme inhibitor activity (189); enzyme activator activity (294); cyclase regulator activity (5); kinase regulator activity (84); phosphatase regulator activity (49); histone deacetylase regulator activity (1); ornithine decarboxylase regulator activity (5); cysteine-type endopeptidase regulator activity involved in apoptotic process (4); ubiquitin-protein transferase regulator activity (6); GTP cyclohydrolase I regulator activity (1); nucleoside-triphosphatase regulator activity (415); peptidase regulator activity (143)
